Cell type: Mast cell, Lung
Species: Homo sapiens
Database: CellMarker 2.0
Cell Ontology: CL:0000097
Papers: scRNA-seq assessment of the human lung, spleen, and esophagus tissue stability after cold preservation. Genome biology 2020 (PMID 31892341) | Single-Cell Transcriptomic Analysis Identifies a Unique Pulmonary Lymphangioleiomyomatosis Cell. American journal of respiratory and critical care medicine 2020 (PMID 32603599) | Single-cell transcriptome atlas of lung adenocarcinoma featured with ground glass nodules. Cell discovery 2020 (PMID 33083004) | IFN-γ and TNF-α drive a CXCL10+ CCL2+ macrophage phenotype expanded in severe COVID-24 lungs and inflammatory diseases with tissue inflammation. Genome medicine 2021 (PMID 33879239) | Immunoprofiling Reveals Novel Mast Cell Receptors and the Continuous Nature of Human Lung Mast Cell Heterogeneity. Frontiers in immunology 2022 (PMID 35058936)
Tissue: Lung
Condition: normal

Marker genes (37):
- ABCB1 (ATP binding cassette subfamily B member 1): reported as CD243; experiment (PMID 35058936)
- ACE (angiotensin I converting enzyme): reported as CD143; experiment (PMID 35058936)
- ALCAM (activated leukocyte cell adhesion molecule): reported as CD166; experiment (PMID 35058936)
- ALOX5 (arachidonate 5-lipoxygenase): reported as 5-LO; experiment (PMID 35058936)
- BST2 (bone marrow stromal cell antigen 2): reported as CD317; experiment (PMID 35058936)
- BTN3A2 (butyrophilin subfamily 3 member A2): reported as CD277; experiment (PMID 35058936)
- CD164 (CD164 molecule): experiment (PMID 35058936)
- CD34 (CD34 molecule): experiment (PMID 35058936)
- CD36 (CD36 molecule (CD36 blood group)): experiment (PMID 35058936)
- CD45RO: experiment (PMID 35058936)
- CD66: experiment (PMID 35058936)
- CD74 (CD74 molecule): experiment (PMID 35058936)
- CEACAM1 (CEA cell adhesion molecule 1): experiment (PMID 35058936)
- CEACAM5 (CEA cell adhesion molecule 5): reported as CD66e; experiment (PMID 35058936)
- CEACAM6 (CEA cell adhesion molecule 6): reported as CD66c; experiment (PMID 35058936)
- CLEC12A (C-type lectin domain family 12 member A): reported as CD371; experiment (PMID 35058936)
- CSF1R (colony stimulating factor 1 receptor): reported as CD115; experiment (PMID 35058936)
- CSF2RB (colony stimulating factor 2 receptor subunit beta): reported as CD131; experiment (PMID 35058936)
- EPCAM (epithelial cell adhesion molecule): experiment (PMID 35058936)
- FCER1A (Fc epsilon receptor Ia): experiment (PMID 32603599)
- FcεRI: experiment (PMID 35058936)
- FZD4 (frizzled class receptor 4): reported as CD344; experiment (PMID 35058936)
- HLA-DR: experiment (PMID 35058936)
- IL9R (interleukin 9 receptor): reported as IL-9R; experiment (PMID 35058936)
- ITGA1 (integrin subunit alpha 1): reported as CD49a; experiment (PMID 35058936)
- KIT (KIT proto-oncogene, receptor tyrosine kinase): experiment (PMID 32603599)
- LTC4S (leukotriene C4 synthase): experiment (PMID 35058936)
- LY75 (lymphocyte antigen 75): reported as CD205; experiment (PMID 35058936)
- MS4A2 (membrane spanning 4-domains A2): experiment (PMID 33083004)
- NECTIN1 (nectin cell adhesion molecule 1): reported as CD111; experiment (PMID 35058936)
- PTPRJ (protein tyrosine phosphatase receptor type J): reported as CD148; experiment (PMID 35058936)
- SIGLEC9 (sialic acid binding Ig like lectin 9): experiment (PMID 35058936)
- SSEA-5: experiment (PMID 35058936)
- SUSD2 (sushi domain containing 2): experiment (PMID 35058936)
- TNFRSF14 (TNF receptor superfamily member 14): reported as CD270; experiment (PMID 35058936)
- TPSAB1 (tryptase alpha/beta 1): experiment (PMID 33879239)
- TPSB2 (tryptase beta 2): experiment (PMID 31892341)
